# Beckwith-Wiedemann Syndrome

Organism: Homo sapiens
Source: DisGeNET, all sources
Class: Disease or Syndrome

Score 0.3 or more (7):
CDKN1C, IGF2, KCNQ1OT1, H19, KCNQ1, NSD1, H19-ICR

Score 0.1 to 0.3 (4):
- SPTBN1 (spectrin beta, non-erythrocytic 1)
- PIK3CA (phosphatidylinositol-4,5-bisphosphate 3-kinase catalytic subunit alpha)
- TGM1 (transglutaminase 1)
- CIB2 (calcium and integrin binding family member 2)

Score below 0.1, mostly text-mined (96):
CTCF WDR20 AFP UROD RSS ELN GPC3 GTF2I HRAS IGF1 PLAGL1 SMS CORO1A H3P47 CALCA DNMT1 GNAS GRB10 HIC1 IGF2R MYOD1 DLK1 GTF2IRD1 APC ASAH1
VPS51 CBS CD48 CD81 DDX11 DIO3 HTC2 IGF1R JBS KCNJ11 LGALS1 LMO1 SMAD3 MAT1A TRPM1 MTHFR NRAS SLC67A1 PAX6 PLXNA2 POU5F1 PTH S100A8 SNRPN SOX2
SOX3 ABCC8 TERT TFPI TP53 TYRP1 WEE1 WT1 ZNF143 ZNF214 ZNF215 RASSF7 SGCE IL33R TBPL1 CMTR1 ZNF629 SMUG1 TBL2 PGAP2 PHPT1 C11orf21 TRPM5 CEND1 ZNF44
NLRP2 IFT46 ZDBF2 PALB2 ATAD5 ZNF436 ZNF501 FRA18C AMER1 ZNF569 NLRP7 ZNF763 ZFP57 ZACN POU5F1P3 POU5F1P4 INS-IGF2 IH DEL11P13 LOC102724560 PERCC1

UMLS: C0004903
